Organism: Homo sapiens
Source: DisGeNET, all sources
Class: Disease or Syndrome

Score 0.3 or more (1):
- UGT1A1 (UDP glucuronosyltransferase family 1 member A1)

Score 0.1 to 0.3 (8):
- UGT1A10 (UDP glucuronosyltransferase family 1 member A10)
- UGT1A8 (UDP glucuronosyltransferase family 1 member A8)
- UGT1A7 (UDP glucuronosyltransferase family 1 member A7)
- UGT1A6 (UDP glucuronosyltransferase family 1 member A6)
- UGT1A5 (UDP glucuronosyltransferase family 1 member A5)
- UGT1A9 (UDP glucuronosyltransferase family 1 member A9)
- UGT1A4 (UDP glucuronosyltransferase family 1 member A4)
- UGT1A3 (UDP glucuronosyltransferase family 1 member A3)

Disease: Lucey-Driscoll syndrome (disorder)
UMLS: C0270210
